Transcription factor: ZNF93 (zinc finger protein 93)
Species: Homo sapiens
Database: ChEA3 tissue library, retina
Content: genes co-expressed with the factor in samples of this tissue

Co-expressed genes (300):
ZNF100, ZNF85, JAM2, ZNF430, ZNF765, ZNF726, HERC2P9, LLNLF-187D8.1, KRABD5, STOML3, LINC02210, ZNF285, ZNF43, SSTR2, ZNF714, CTD-2623N2.3, CARD8, ZNF224, ZNF583, ZNF529, ZDHHC15, ZNF286B, ZNF334, SPEM1, ZNF814,
GDPD1, ZNF486, RFX7, FAM227A, ZNF599, GATAD1, ZNF431, SLC25A40, PAK1, KCNK10, ZNF493, ZC3H8, FSD2, RTL4, TPPP2, ZNF570, SH2D4B, SLC25A36P1, ZNF826P, CCM2L, RBM22P1, PIK3C3, DGKK, ZNF225, HACD3,
SMIM35, RSPRY1, AC009313.2, CHRNA7, THAP12P9, POLR1HASP, TM2D3, HSPD1P15, GPX5, ZNF788P, ZNF8, CUL4AP1, ALG9, GPR137C, GRK3, RP11-18B16.1, CUX2P1, OR2T5, RP11-35D5.4, OR10N1P, MTCO3P38, OR5G4P, MTCO1P43, MROH2B, IGHV3-50,
RP4-810F7.1, TCEAL4P1, SERTAD4BP, OR1S2, RP11-325K19.3, ADGRE4P, TRBV29-1, BUB1P1, AC009091.1, PATE1, SIGLEC17P, BTN1A1, OFD1P5Y, HEMK2, RP11-12D24.6, FAM197Y8, OR4M2, KEL, OR52J1P, RNASE9, MTND6P16, OSTF1P1, LHFPL7, OR13C7, RP11-339A11.1,
ZNF382, RP11-483E23.2, AP001342.1, OFD1P12Y, C15orf40, PADI6, HNRNPA3P8, GSDMB, IGHVII-51-2, AC007274.2, RP11-338I24.1, NOSTRIN, TRIM51, TCHHL1, OR2Y1, KRT76, DYTN, NELL1, SPATA31D2P, SEPTIN7P2, ZNF708, OR8K1, KB-1582A10.2, LRRC37A9P, ZSCAN5DP,
TUBAP1, ICE2, TSPY3, OR7E99P, LINS1, MTCO3P4, ZNF333, RP11-61D1.3, RP5-908D6.1, IGHV3-32, RP11-692C24.3, ZNF426, HPX, MARK2P10, RP11-638L3.4, MTND5P16, MTND4P5, SMIM23, TARDBPP1, RP11-286H14.1, GLRXP1, RP11-5P18.3, RP3-393P12.1, MTCYBP17, DRC8,
PLCXD1, OR52B1P, MTCO3P24, MTCO2P21, TVP23A, PRSS3P2, PRAMEF22, RP11-216M21.8, NCBP3, SEPTIN14, CEACAMP3, OR1L4, E2F4P1, BCL6B, ZNF519P1, RP11-698E18.1, SPATA31D4, CH17-164J11.1, MTATP6P25, MTND4LP5, RP4-560B9.5, SCN11A, OR11J2P, AC138472.4, RP11-507A3.1,
FAF2P1, AC073135.3, ZNF419, VWA3A, NBPF13P, ENTPD1, HNRNPA1P24, PAICSP2, ZNF480, CYP4F10P, RP11-271K11.5, IGHVII-40-1, KRTAP19-7, OR1L1, KLF18, CYP19A1, HNRNPA3P13, KRTAP3-4P, EIF4BP4, CD1E, OR56A5, ZNF527, CEP43, PIK3R3, ARPIN,
MTND2P4, ZNF766, BNIP5, OR9G1, OR7E117P, KRT127P, ZNF200, ACER2, RP11-1003J3.1, NDUFB4P3, LCE6A, MTND5P28, UBTFL1, ZNF546, KRT9, ZNF37BP, TPTE2P6, OR2J4P, OR5B2, ARL10, USP17L24, USP17L25, USP17L26, CT55, ARIH1,
GTF2IP2, AC024560.3, XXBAC-BPG13B8.11, LL22NC03-23C6.15, TRIM60P5Y, RP11-437B10.1, DET1, RPAIN, FRG2JP, RP11-508N22.11, USP49, PGLYRP4, FAM177B, KCNN3, CD34, AC026150.6, IGHV3-37, OR2W2P, LIPM, MTND1P2, ETDB, XCR1, IGHV3-16, C17orf75, OR8A1,
MMRN1, GOLGA2P5, H2ACP1, RBMY2OP, RP11-321E2.12, SLC6A5, ZNF347, PDE1B, OPALIN, CT45A5, AC125634.1, CTC-447K7.1, IGHV3-6, SLC1A6, ZNF562, MTND4P8, CTC-457E21.4, SSX7, MTND1P28, ANKDD1B, MTND1P29, RP11-638I8.1, OR2Z1, MTCO1P51, OR10H4,
ARPP21, OR4D2, CACNA1E, MTCO1P47, RP11-342M3.2, CYP3A4, OR52U1P, RP11-35N6.6, RP11-170L3.2, KRTAP26-1, MTND1P16, OR4A47, RP11-510P12.1, MTND2P2, CHODL, ADCY10, ACR, TPD52L3, GOLGA6L22, RP11-72M10.7, CTA-246H3.8, MTHFD2P2, OR2M3, TRAV23DV6, FMO5
